Mitophagy - animal
Mus musculus, miEAA, KEGG mature

microRNAs (112):
mmu-miR-672-3p, mmu-miR-149-5p, mmu-miR-466i-3p, mmu-miR-3065-5p, mmu-miR-223-3p, mmu-miR-335-3p, mmu-miR-144-3p, mmu-miR-129-5p, mmu-miR-20a-5p, mmu-miR-31-5p, mmu-miR-297a-5p, mmu-miR-182-5p, mmu-miR-17-5p, mmu-miR-101a-3p, mmu-miR-20b-5p, mmu-miR-126a-5p, mmu-miR-30e-5p, mmu-miR-26a-5p, mmu-miR-709, mmu-miR-19b-3p, mmu-miR-3105-5p, mmu-miR-466d-3p, mmu-miR-466q, mmu-miR-10a-5p, mmu-miR-329-3p,
mmu-miR-706, mmu-miR-138-5p, mmu-miR-362-3p, mmu-miR-5101, mmu-miR-24-3p, mmu-miR-16-5p, mmu-miR-1955-3p, mmu-miR-717, mmu-miR-669a-3-3p, mmu-miR-132-3p, mmu-miR-107-3p, mmu-miR-34a-3p, mmu-miR-665-3p, mmu-miR-342-3p, mmu-miR-101b-3p, mmu-miR-324-3p, mmu-miR-466o-3p, mmu-miR-212-3p, mmu-miR-128-3p, mmu-miR-466p-3p, mmu-miR-155-5p, mmu-miR-7b-5p, mmu-miR-339-5p, mmu-miR-93-5p, mmu-miR-136-5p,
mmu-miR-669o-3p, mmu-miR-10b-5p, mmu-miR-693-5p, mmu-miR-466c-3p, mmu-miR-466m-3p, mmu-miR-3064-3p, mmu-miR-142a-5p, mmu-miR-7a-5p, mmu-miR-421-5p, mmu-let-7b-5p, mmu-miR-203-3p, mmu-miR-495-3p, mmu-miR-3064-5p, mmu-miR-190a-5p, mmu-miR-210-3p, mmu-miR-143-3p, mmu-miR-3058-5p, mmu-miR-1896, mmu-miR-301b-3p, mmu-miR-466a-3p, mmu-miR-466e-3p, mmu-miR-340-5p, mmu-miR-758-3p, mmu-miR-145a-5p, mmu-miR-467g,
mmu-miR-1b-5p, mmu-miR-122-5p, mmu-miR-221-3p, mmu-miR-17-3p, mmu-miR-216c-5p, mmu-miR-290a-5p, mmu-miR-145b, mmu-miR-1192, mmu-miR-186-5p, mmu-miR-210-5p, mmu-miR-297b-3p, mmu-miR-3085-3p, mmu-miR-200c-3p, mmu-miR-669a-3p, mmu-miR-425-5p, mmu-miR-199a-5p, mmu-miR-377-3p, mmu-miR-1898, mmu-miR-9-5p, mmu-miR-292a-5p, mmu-miR-3572-3p, mmu-miR-217-5p, mmu-miR-669c-3p, mmu-miR-200b-3p, mmu-miR-34a-5p,
mmu-miR-124-3p, mmu-miR-541-5p, mmu-miR-291b-3p, mmu-miR-703, mmu-miR-466b-3p, mmu-miR-466f-3p, mmu-miR-320-3p, mmu-miR-155-3p, mmu-miR-15a-5p, mmu-miR-467f, mmu-miR-125b-5p, mmu-miR-106a-5p
